Organism: Xenopus laevis
Source: Alliance of Genome Resources disease annotations
Evidence codes: IEA electronic annotation

Associated genes (4):
- ciita.L: implicated via orthology, IEA based on CIITA (Hsa)
- ciita.S: implicated via orthology, IEA based on CIITA (Hsa)
- rfxank.S (regulatory factor X associated ankyrin containing protein S homeolog): implicated via orthology, IEA based on RFXANK (Hsa)
- rfxap.S (regulatory factor X associated protein S homeolog): implicated via orthology, IEA based on RFXAP (Hsa)

Disease: MHC class II deficiency
A severe combined immunodeficiency that is characterized by deficiency of MHC class II molecules that causes lack of immune protection against bacteria, viruses, and fungi and thus causes early death in childhood, and has material basis in autosomal recessive inheritance of mutation in the CIITA, RFX5, RFXANK, and RFXAP genes.
Identifier: DOID:5812
Synonyms: BLS
Parent terms: is a severe combined immunodeficiency
